Organism: Homo sapiens
Source: DisGeNET, all sources
Class: Disease or Syndrome

Score 0.3 or more (19):
- HRAS (HRas proto-oncogene, GTPase)
- KRAS (KRas proto-oncogene, GTPase)
- MAP2K1 (mitogen-activated protein kinase kinase 1)
- PTPN11 (protein tyrosine phosphatase non-receptor type 11)
- BRAF (B-Raf proto-oncogene, serine/threonine kinase)
- MAP2K2 (mitogen-activated protein kinase kinase 2)
- RAF1 (Raf-1 proto-oncogene, serine/threonine kinase)
- RASA1 (RAS p21 protein activator 1)
- SOS1 (SOS Ras/Rac guanine nucleotide exchange factor 1)
- SHOC2 (SHOC2 leucine rich repeat scaffold protein)
- NRAS (NRAS proto-oncogene, GTPase)
- PPP1CB (protein phosphatase 1 catalytic subunit beta)
- RASA2 (RAS p21 protein activator 2)
- RIT1 (Ras like without CAAX 1)
- RRAS (RAS related)
- SOS2 (SOS Ras/Rho guanine nucleotide exchange factor 2)
- LZTR1 (leucine zipper like post translational regulator 1)
- MRAS (muscle RAS oncogene homolog)
- A2ML1 (alpha-2-macroglobulin like 1)

Score below 0.1, mostly text-mined (31):
- ELN (elastin)
- MAP2K7 (mitogen-activated protein kinase kinase 7)
- AKT1 (AKT serine/threonine kinase 1)
- CDK4 (cyclin dependent kinase 4)
- CDKN2A (cyclin dependent kinase inhibitor 2A)
- CDKN2D (cyclin dependent kinase inhibitor 2D)
- VCAN (versican)
- EGF (epidermal growth factor)
- EPHB2 (EPH receptor B2)
- F9 (coagulation factor IX)
- GLB1 (galactosidase beta 1)
- IGF2 (insulin like growth factor 2)
- PDGFB (platelet derived growth factor subunit B)
- PDGFRB (platelet derived growth factor receptor beta)
- PIK3CA (phosphatidylinositol-4,5-bisphosphate 3-kinase catalytic subunit alpha)
- PIK3CB (phosphatidylinositol-4,5-bisphosphate 3-kinase catalytic subunit beta)
- PIK3CD (phosphatidylinositol-4,5-bisphosphate 3-kinase catalytic subunit delta)
- PIK3CG (phosphatidylinositol-4,5-bisphosphate 3-kinase catalytic subunit gamma)
- MAPK1 (mitogen-activated protein kinase 1)
- REG1A (regenerating family member 1 alpha)
- SNAI2 (snail family transcriptional repressor 2)
- STATH (statherin)
- TBCC (tubulin folding cofactor C)
- TP53 (tumor protein p53)
- RGS6 (regulator of G protein signaling 6)
- PLK4 (polo like kinase 4)
- ZHX2 (zinc fingers and homeoboxes 2)
- SGSM3 (small G protein signaling modulator 3)
- CHST11 (carbohydrate sulfotransferase 11)
- IL23A (interleukin 23 subunit alpha)
- H3P13 (H3 histone pseudogene 13)

Disease: Costello syndrome (disorder)
UMLS: C0587248
